# ZNF134 (zinc finger protein 134)

Organism: Homo sapiens
Source: ChEA3 tissue library, circulatory
Content: genes co-expressed with the factor in samples of this tissue

Co-expressed genes (300):
ZSCAN29, ZNF558, ZNF528, ZBTB24, ZNF841, SIAH1, CDK8, ZNF525, FRS2, NR3C1, ZNF329, RGPD8, NR1D2, ACBD3, DZIP3, PRKCI, ZNF197, TRPC1, RPS6KC1, ZNF25, RELCH, CLDN12, URI1, AP4E1, LNPK,
GOPC, VTI1A, ELMOD2, STAM2, ZNF12, MXI1, DLG3, SHOC2, KCTD18, PARD3, FAS, METTL6, ZNF614, ZNF717, PPFIA1, ZNF227, BMPR1A, MIER3, ZNF773, ZKSCAN7, ZC3H12C, FERRY3, CNST, ZNF606, ARHGAP12,
RPGRIP1L, ZNF605, CDC14B, SAMTOR, DYNC2H1, UBR1, BLTP3B, TRIM4, ZFP28, BMI1, ZNF549, KIDINS220, ZNF252P, FNIP1, NKIRAS1, TLK2, KLHDC2, ZRANB1, ATAD1, TRAK2, NHS, CDK14, NCOA2, BTAF1, MAP2K4,
SERAC1, KMT5B, UGGT2, TCEA1, SLC4A7, CSNK1G3, CRNKL1, COG3, SEC22A, BRAF, ANKIB1, TASOR2, CARMIL1, OSBPL2, OSBPL8, HDAC9, CFAP263, SCFD1, PYGO1, GOLGA5, ZBTB6, ZNF594, DSEL, ZNF23, IFRD1,
ZNF583, TRMT11, ARID5B, ZNF550, GTPBP10, MIA3, VWA8, TTPAL, PPP1R2, NEK10, SCAF8, IFT80, ATP13A3, CEP120, ZNF441, MAP4K3, ZNF621, ZNF432, RASSF8, CCDC91, LCA5, ZFP30, METTL15, LONP2, PRKG1,
ZNF226, PTCD2, VLDLR, SOCS6, SERINC1, DCAF6, RYK, TBC1D23, PIM1, DRC9, ZNF426, KICS2, TVP23B, SUPT3H, PRKAB2, TCP11L1, FIP1L1, HDHD2, PSD3, DCAF17, TUBE1, ZNF148, FBXO25, MAP9, SOCS5,
SPTY2D1, ZNF274, HIVEP2, ZCCHC7, STXBP5, NAB1, SLC39A6, RNF170, CATSPERT, ZNF225, NEK1, PDGFC, ZNF568, PTER, PPP4R2, RYR3, DARS1, KIZ, ZNF417, ZBTB41, ANKRD13C, USP47, EPC2, UFM1, MED13,
LGR4, DCUN1D4, UMAD1, ZHX1, WDR41, RP11-43F13.1, PSEN1, RMP64, ABCD3, CHD6, ZNF829, COQ10B, THG1L, CFAP44, BCLAF3, RNMT, EXOC6B, TRIM23, PIK3C3, RAB11FIP2, ZDBF2, RAB3GAP1, EML4, ALG1L2, TUT7,
SLC30A1, ZNF160, SAR1A, MRPS31P5, NAPEPLD, DYRK2, SLFN5, EDA2R, ZNF555, CYP4V2, ZBTB35, SPIN3, ATXN1, CDC42EP3, P4HA1, BICC1, ZSCAN23, CCDC93, TOM1L1, ZMYND11, RAB23, HCFC2, HLCS, TMEM67, EEF1AKMT2,
JMY, ABCA1, FER, UFL1, SS18, LMBRD2, CYLD, DDR2, ZIK1, HEPH, ZNF772, ADO, FAP, MSANTD4, PPM1A, TBC1D19, PDGFRA, TRAPPC6B, RSPH3, ZNF548, ARHGAP32, NCOA3, FAM231D, SPAG9, ZCWPW1,
UBE3A, YAP1, PHTF2, LZTFL1, ZBTB38, AK4, AC026348.1, DORIP1, PLEKHA5, CFAP300, CTC-493P15.2, ANKAR, CDC73, VPS37A, ERCC6L2, ZNF14, SUCO, ZNF502, ARHGAP21, ZNF140, SLC30A9, APLF, DTWD1, PEX13, TTBK2,
TNKS, FBXL4, ZNF256, NADK2, IFT38, TMEM167B, ANKMY2, CCDC127, TTC17, OPTN, GXYLT2, PHLPP2, SPAG16, RLF, NIPA1, MGA, PPP3CC, FKTN, ADD3, TTLL7, ATMIN, ITGAV, SLC25A46, WDR5B, CHIC1
